# pyruvate dehydrogenase complex

Organism: Candidozyma auris
Source: Gene Ontology annotations
Aspect: cellular component
Evidence codes: IEA electronic annotation

A multi-enzyme complex that catalyzes the oxidative decarboxylation of pyruvate to form acetyl-CoA. The complex comprises multiple copies of three enzymes referred to as E1, E2 and E3: pyruvate dehydrogenase (E1, which may be a homodimer or a heterotetramer of two alpha and two beta subunits, depending on species), dihydrolipoamide S-acetyltransferase (E2), and dihydrolipoamide dehydrogenase (E3). Additional proteins may also be present.

Genes annotated directly (3):
- CJI97_004715: part of, IEA
- B9J08_003041: part of, IEA
- B9J08_004737: part of, IEA

Identifier: GO:0045254
Synonyms: pyruvate dehydrogenase complex (lipoamide)
Parent terms: is a alpha-ketoacid dehydrogenase complex; is a acetyltransferase complex
